Organism: Homo sapiens
Source: Alliance of Genome Resources disease annotations
Evidence codes: IAGP association of genotype and phenotype; IEA electronic annotation

Associated genes (2):
- GDF11 (growth differentiation factor 11): implicated via orthology, IEA based on myo (Dme) | implicated, IAGP
- MSTN (myostatin): implicated via orthology, IEA based on myo (Dme)

Disease: vertebral hypersegmentation and orofacial anomalies
A syndrome characterized by supernumerary cervical, thoracic, and/or lumbar vertebrae, in association with supernumerary ribs that has material basis in heterozygous mutation in the GDF11 gene on chromosome 12q13.
Identifier: DOID:0070418
Synonyms: GDF11-RELATED CONDITION; VHO
Parent terms: is a autosomal dominant disease; is a spinal disease; is a syndrome
